Organism: Mus musculus
Source: Gene Ontology annotations
Aspect: biological process
Evidence codes: IEA electronic annotation; IMP mutant phenotype; ISO sequence orthology

Genes annotated directly (2):
- Lrp6 (low density lipoprotein receptor-related protein 6): acts upstream of or within, IMP (results in morphogenesis of female reproductive system) PMID:19653321; IMP (results in morphogenesis of male reproductive system) PMID:19653321
- Nipbl (NIPBL cohesin loading factor): involved in, IEA; ISO

GO term: external genitalia morphogenesis
The process in which the anatomical structures of the external genitalia are generated and organized. The external genitalia are the outer sex organs, such as the penis or vulva in mammals.
Identifier: GO:0035261
Parent terms: is a genitalia morphogenesis
